Gene set: H3K27me3_IMR90
Species: Homo sapiens
Database: Harmonizome dataset Roadmap Epigenomics Histone Modification Site Profiles
Set type: histone modification site profile
Association: gene-histone modification site profile associations by modification of histone near gene in cell or tissue
Measurement: histone DNA-binding by ChIP-seq

Genes (881):
ABCA5, ABCC13, ABHD12B, ACACB, ACSS3, ACTC1, ACTL7B, ACTN2, ACTR3C, ACY3, ADAM22, ADAMTS16, ADAMTS17, ADAMTS18, ADAMTS19, ADAMTS20, ADAMTS8, ADAMTSL2, ADCYAP1, ADGB, ADGRE3, ADGRG2, ADGRG7, ADRA1A, AFF3,
AGTR1, AIM2, AKAIN1, AKAP4, AKR7A3, AKR7L, ALKAL2, ALOX15P1, ALOX5, ALPG, AMER3, ANKRD36BP2, ANKRD6, ANO5, ANO9, ANXA13, ANXA3, AOC4P, AOX2P, APCDD1L, APLNR, APOC2, APOL3, AQP8, ARHGAP24,
ARHGAP27, ARHGAP29, ARHGAP6, ARHGEF26, ARHGEF26-AS1, ARHGEF3, ARHGEF4, ARHGEF6, ARHGEF9, ARID3C, ARL5C, ARMC3, ARMCX4, ARMS2, ASCL1, ASCL4, ASS1, ASXL3, ATP13A4, ATP1A3, AUTS2, AZGP1, B3GAT1, B3GAT2, B3GNT4,
BANK1, BATF3, BCL2L14, BEND5, BEST2, BEX1, BIK, BMP15, BMPR1B, BOLL, BPESC1, BSPH1, BTC, C10orf105, C10orf53, C11orf87, C11orf96, C12orf56, C14orf39, C16orf96, C19orf38, C1orf87, C1QTNF4, C2orf15, C2orf66,
C5orf52, CA2, CA3, CA8, CACNA1D, CADM3, CADPS, CADPS2, CALCA, CALHM6, CALY, CAMK1D, CAPN8, CARTPT, CASKIN1, CASR, CCDC162P, CCDC175, CCDC180, CCDC181, CCDC38, CCDC39, CCDC73, CCDC88B, CCL15,
CCL19, CCL26, CCNI2, CCR4, CCRL2, CCSER1, CD8A, CDCP1, CDH18, CDH22, CDHR1, CDRT7, CEACAM4, CELA3A, CELA3B, CELF4, CELSR1, CERKL, CERS4, CES1, CES1P1, CFTR, CHD7, CHL1, CHMP4C,
CHMP7, CHRNA7, CHRNB2, CHRND, CHRNE, CHST15, CHST4, CHST9, CHSY3, CILP, CITED1, CLC, CLDN3, CLEC4G, CLEC4M, CLSTN2, CLTRN, CLVS2, CLXN, CNFN, CNKSR2, CNTN1, CNTN4, CNTN5, COBL,
COL11A1, COL25A1, COL4A3, COL4A4, COL9A3, COX6B2, CPE, CPNE7, CPVL, CR1, CR2, CRCT1, CRH, CRIP1, CRIPTO, CRLF1, CRTAC1, CRYBB2, CRYGA, CSH1, CSMD2, CST6, CT83, CTNNA3, CTNND2,
CTSLP8, CTXN2, CXCL14, CXCR1, CYP17A1, CYP2G1P, CYP4F22, CYP7B1, CYS1, CYYR1, DAB1, DACH2, DAPK1, DBX1, DBX2, DCLK3, DCT, DDC, DEFB126, DEFB135, DENND2D, DES, DEUP1, DHDH, DIRAS2,
DKK2, DLG3, DLGAP1, DLK2, DMTN, DNAAF6, DNAH11, DOCK8, DOK5, DPEP1, DPY19L2P4, DPYS, DRD2, DSC2, DSC3, DSCR10, DTNA, DUSP26, DYDC1, DYDC2, DYNC1I1, ECT2L, EGLN3, EIF4E1B, EMBP1,
EMX2, ENPP4, ENPP5, ENPP6, ENTPD2, ENTREP2, EPDR1, EPHA6, EPHB1, EPPIN, EPPIN-WFDC6, EPS8L1, ERC2, EREG, ERVMER34-1, ESM1, ESRG, EVA1C, EXPH5, F5, FABP7, FAM110B, FAM110C, FAM120A2P, FAM133A,
FAM162B, FAM167A-AS1, FAM169BP, FAM187B, FAM3B, FAM81A, FAM99B, FBN3, FBXO39, FEZF2, FGD3, FGF11, FGF20, FGF3, FIGLA, FLJ22184, FLJ43879, FMO1, FNDC1, FNDC9, FOXI2, FOXQ1, FREM2, FREM3, FRG2C,
FRMD3, FRMD4B, FRZB, FUT1, FXYD6, FXYD6-FXYD2, FZD10, GABRA2, GABRB2, GAD2, GAGE10, GALNT12, GALNT3, GAS2, GAS7, GASK1A, GAST, GATA3, GATM, GBP4, GCA, GCG, GCKR, GCNT3, GFRA1,
GIMAP8, GIPC2, GIPC3, GJA5, GJB1, GKAP1, GLB1L2, GNAZ, GPC3, GPR143, GPR15, GPR6, GPR61, GPR84, GPR88, GRAMD1B, GREB1, GREB1L, GRHL2, GRIA3, GRID2, GRIK3, GRIK5, GRIN2A, GRIN3A,
GUCY1A2, GVINP1, H1-7, H2BW2, HAR1A, HBZ, HCAR1, HCG26, HCG4, HCN1, HCRTR2, HEPACAM2, HES5, HKDC1, HMX1, HMX3, HOXA7, HPGD, HRH2, HS3ST1, HS3ST2, HS3ST4, HS6ST3, HTR1E, HTR2C,
ICAM1, IFNA14, IFNA5, IFNA6, IFNW1, IGSF3, IGSF9, IL10, IL17C, IL17RB, ILDR1, INGX, INSL3, INSL4, INSL5, INSM2, INSYN2A, INTS4P1, IRAG2, IRAK3, ISM1, ISM2, IZUMO1R, JAG2, JAKMIP1,
KCNA4, KCNB2, KCNC3, KCND2, KCNH1, KCNH8, KCNIP2, KCNIP4, KCNK10, KCNMB1, KCNMB2, KCNN2, KCTD8, KDM4E, KDR, KIAA1217, KIF21A, KIF25, KIF26A, KLB, KLHL13, KLHL23, KLHL4, KLK13, KLK14,
KLRG2, KRABD1, KRABD4, KRT17, KRT222, KRT25, KRT28, KRT71, KRTAP12-4, KRTAP17-1, KRTAP4-5, KRTAP5-7, KRTAP9-1, KRTAP9-3, KSR2, LAMA1, LCE5A, LCN2, LEMD1, LGALS14, LGALS17A, LGI1, LHFPL3, LILRB2, LIM2,
LIMS2, LINC00163, LINC00200, LINC00272, LINC00574, LINC00696, LINC01549, LINC02870, LMAN1L, LMO3, LMOD2, LOC100500773, LOC100507194, LOC151174, LOC283038, LOC283440, LOC283683, LOC285484, LOC286189, LOC338963, LOC339666, LOC389033, LOC392232, LOC400685, LOC442497,
LOC494141, LOC554223, LOC643201, LOC643387, LOC643923, LOC653486, LOC728739, LORICRIN, LRFN5, LRRC25, LRRC38, LRRC52, LRRK2, LSP1, LYPD6, LZTS3, MACROH2A2, MAF, MAGEL2, MAK, MALL, MAOA, MARCHF9, MARK1, MAST1,
MAST3, MBOAT4, MCTP1, MDGA2, MDS2, MECOM, METTL21C, MFSD6, MGC2889, MGP, MIP, MIR106A, MIR1179, MIR1258, MIR1289-2, MIR138-2, MIR188, MIR18B, MIR190B, MIR222, MIR2278, MIR3150A, MIR3150B, MIR346, MIR34C,
MIR3665, MIR374B, MIR374C, MIR375, MIR378F, MIR3978, MIR421, MIR4306, MIR4443, MIR4475, MIR4493, MIR4499, MIR4518, MIR4526, MIR4634, MIR4652, MIR4752, MIR4756, MIR548O2, MIR548Q, MIR657, MMD2, MPL, MRAP2, MRGPRX1,
MRO, MSMB, MTMR7, MUC12, MYCNOS, MYOZ3, MYRIP, NANOG, NAP1L2, NAP1L3, NAT1, NAV2-AS4, NCMAP, NEBL, NELL1, NETO1, NEXMIF, NHLH1, NKAIN2, NKAPL, NKG7, NKX1-2, NKX6-1, NLRP12, NMBR,
NME5, NMU, NMUR1, NOS1, NOVA1, NOX1, NOXO1, NPBWR2, NPFFR2, NPM2, NPY, NPY5R, NR0B1, NRG1, NRROS, NSFL1C, NTM, NTN3, NUDT10, NUDT16L2P, NUDT9P1, NUP62CL, NWD2, NXF4, ODF4,
OLFM2, ONECUT2, ONECUT3, OPN4, OPRK1, OPTC, OR10A3, OR10AD1, OR10P1, OR13J1, OR1N2, OR2K2, OR52A1, OR7E37P, OR8A1, ORM2, P2RX5, P2RX5-TAX1BP3, PABPC5, PAK5, PAX1, PAX4, PAX9, PCDH17, PCDH8,
PCLO, PCYT1B, PDE1C, PDE4B, PDE6G, PDZRN4, PENK, PERM1, PEX5L, PGCKA1, PHACTR3, PHYHIP, PHYHIPL, PIEZO2, PIK3CD, PIP5K1B, PLA2G2E, PLAAT3, PLAAT4, PLCL1, PLCL2, PLCXD3, PLD4, PLD5, PLEK,
PLEKHG1, PLPPR1, PLXNC1, PODXL2, PON3, POTEKP, POU3F2, POU6F2, PPFIA2, PPM1J, PPP1R14C, PPP1R1A, PRDM16, PRDM6, PRELP, PRG2, PRKAG3, PRKCQ, PRLR, PRNT, PROKR1, PRPH, PRR29, PRR35, PRRG4,
PRUNE2, PSG3, PTCHD3, PTCHD4, PTGDR, PTH, PTH2R, PTPN3, PTPN5, PTPRD, PTPRE, PTPRZ1, QNG1, RAB3IP, RAB6C, RAB6D, RAG1, RALYL, RAP2C, RBM41, RDH8, RGCC, RGL3, RGR, RGS11,
RGS7, RGS7BP, RHCE, RHD, RHOBTB1, RIBC2, RIMS1, RIPOR2, RLN2, RNASE10, RNASE12, RNASE13, RNF175, RNF180, RNF43, ROBO2, RPGRIP1, RPL3L, RTL3, RTN1, RUBCNL, RXRG, S100A8, S100A9, SACK1B,
SAMD7, SATB2, SCAND3, SCGB1C1, SCGB2B3P, SCGB3A1, SCIN, SCT, SCUBE2, SDR42E1, SEC14L4, SEC31B, SEMA6A, SEMA6D, SERTAD4, SEZ6L, SFRP2, SFTA3, SGCG, SGCZ, SGPP2, SH2D1B, SH2D3A, SH3BGRL2, SH3GL3,
SHC2, SHISA9, SKOR1, SLAIN1, SLAMF8, SLC15A5, SLC16A12, SLC1A1, SLC24A4, SLC25A14, SLC26A3, SLC27A6, SLC29A2, SLC2A14, SLC30A3, SLC35F1, SLC35F4, SLC36A2, SLC37A2, SLC38A5, SLC5A7, SLC6A11, SLC6A14, SLC6A15, SLC8A3,
SLIT2, SLIT3, SLN, SNAI3, SNCB, SNTG2, SNX22, SORBS3, SOSTDC1, SOWAHB, SOX2, SOX3, SP7, SPACA1, SPAG6, SPECC1, SPP1, SPSB4, SPTSSB, SRD5A2, SRMS, SRSF12, SSC4D, ST8SIA2, STEAP4,
STK32A, STMN3, STX11, STXBP2, STXBP6, SULT1A2, SV2C, SYCP1, SYT13, SYT8, TAAR2, TAAR3P, TAFA4, TAT, TBC1D29P, TBX20, TBXT, TCEAL7, TCEAL8, TESPA1, TEX36, TF, TFAP2C, TG, TGFA,
TGIF1, TGM6, THRB, THSD7A, TIMP4, TLL1, TLR2, TMC2, TMC6, TMCC3, TMEFF2, TMEM176B, TMEM196, TMEM215, TNK1, TPSG1, TPTEP1, TREML2, TRMT9B, TRPM3, TRPM6, TSHZ2, TSLP, TTC29, TTLL10,
TUBBP5, UCN3, UGT1A4, UGT1A6, UGT8, ULBP1, USP43, USP50, VANGL2, VEGFD, VENTX, VRTN, VSNL1, VSTM5, VWA3B, VWDE, VWF, WFDC12, WFDC9, WNT2, WNT7A, XCR1, ZAN, ZC3H12B, ZCCHC13,
ZHX2, ZIC3, ZNF157, ZNF295-AS1, ZNF385D, ZNF804B
